Organism: Candida albicans SC5314
Source: Gene Ontology annotations
Aspect: molecular function
Evidence codes: IBA biological aspect of ancestor; IDA direct assay; IGI genetic interaction

Genes annotated directly (1):
- BPL1: enables, IGI with UniProtKB:M10123 PMID:18809372; IDA PMID:18809372; IBA

GO term: biotin--[biotin carboxyl-carrier protein] ligase activity
Catalysis of the reaction: ATP + biotin + L-lysyl-[protein] = AMP + diphosphate + H+ + N(6)-biotinyl-L-lysyl-[protein].
Identifier: GO:0004077
Synonyms: biotin-protein ligase activity
Parent terms: is a ligase activity, forming carbon-nitrogen bonds; is a catalytic activity, acting on a protein
